Organism: Xenopus tropicalis
Source: Gene Ontology annotations
Aspect: molecular function
Evidence codes: IBA biological aspect of ancestor

Genes annotated directly (3):
- cd4: enables, IBA
- cldn1 (claudin 1): enables, IBA
- nectin1 (nectin cell adhesion molecule 1): enables, IBA

GO term: virus receptor activity
Combining with a virus component and mediating entry of the virus into the cell.
Identifier: GO:0001618
Synonyms: viral receptor activity
Parent terms: is a exogenous protein binding
